GO term: protein-containing complex stabilizing activity
Species: Macaca mulatta
Database: Gene Ontology annotations
Description: A molecular function that involves direct binding to one of the subunits of a protein-containing complex, thus preventing an interaction with a factor that would promote dissociation of the complex.
Identifier: GO:0140777
Parent terms: is a molecular_function
Child terms with annotated genes: microtubule stabilizing activity (7)
Aspect: molecular function
Evidence codes: IBA biological aspect of ancestor; IEA electronic annotation

Genes annotated directly (4):
- TTI1 (TELO2 interacting protein 1): enables, IEA
- TELO2 (telomere maintenance 2): enables, IEA
- ATPAF1 (ATP synthase mitochondrial F1 complex assembly factor 1): enables, IBA
- AKAP8 (A-kinase anchoring protein 8): enables, IEA

Further genes annotated to more specific terms (7):
CERS5, MAP2, MAP4, MAP7, MAP7D1, MAP7D2, MAP7D3
